# PA2G4 (proliferation-associated 2G4)

Organism: Homo sapiens
Source: ChEA3 tissue library, lymphatic
Content: genes co-expressed with the factor in samples of this tissue

Co-expressed genes (300):
PSMD7, SUV39H1, TUBA1B, SGO1, RP11-423H2.1, PRMT5, HSPA14, CDK2, NOB1, CHMP4A, FADD, DNAJC9, MRPL36, TTC4, NBDY, RITA1, RNF26, POLR1H, SHQ1, CKS1B, NOL12, PCBP1, WDR77, IK, RAB1B,
API5, MDP1, OR7E38P, FGF11, SAPCD1, GOLGA8M, PRPF31, RP11-475I24.9, FDPS, UBE2L3, MYG1, BMS1, MRPL46, PRIM2, ATG101, LA16C-306E5.2, NDUFV2P1, RP11-643G16.4, RPL23AP53, RP3-461F17.3, AC068279.3, SNUPN, RP11-15H20.8, AP002884.2, RP11-343C2.9,
WASHC2FP, ODF2, HMGB3P20, PAIP2, MIPEPP3, OBI1, CFAP99, BEND3P1, CSNK1G1, MRPS31P4, PIGBOS1, OVCA2, PGAM2, CCDC179, RP1-302G2.5, RP11-27I1.4, RP11-206L10.8, CCNF, PIK3R6, RBM4B, CTD-2313N18.7, BMS1P7, ZNF512, RP11-551L14.8, LIAT1,
ENPP7P1, RP11-123K3.4, MED27, OR7E126P, VPS11, SUGT1P1, ADPRHL1, TTC36, BMS1P2, BBOF1, POLDIP2, CDIPTOSP, RIOX1, SMIM2, FAM238A, GPN1, CH17-478G19.2, MED4, CBR3, CTD-2547E10.6, SAPCD2, ABHD11, WDR89, LSM1, RP11-128B16.5,
PGBD4P3, RP11-508N22.9, CENPBD1P, RP11-111F5.5, GS1-259H13.13, TSSK1B, GHRL, ANKRD18CP, AC092835.2, WASHC2EP, HAUS5, WEE2, RP11-885B4.2, RFX4, RP11-303G3.6, TMEM265, TRPC5OS, AC007228.8, RASA4DP, RP11-204M4.2, SPDYE18, SMURF2P1, RP11-392E22.5, DNAAF4, AC005779.2,
ZNF629, GPS2, SVIL2P, HCG22, DCP1A, RP11-402G3.5, TDH, CSNK2A1, DEFB109B, NUPR2, PPP1R2B, CASP8AP2, ANOS2P, CD99P1, PFN1P4, RP1-172N19.1, RP3-465N24.5, SPNS1, RNASE11, AC096579.13, RPSAP41, HSFY2, H2BC1, RP11-453E17.3, NUP37,
RP3-511B24.5, ZNF718, RP5-1065J22.4, EXO5, LRRC77P, TRIM26BP, AL450992.6, IFT70B, TZMP1, FIGNL2, AC131097.4, FUT4, ESRRAP2, CEP164P1, TRGV1, STPG4, ZNF550, SRA1, IDSP1, ATE1OSP, FAM86FP, ALG1L2, THTPA, C6orf47, GCSHP3,
HCG27, RP11-141C7.5, ZBTB45P1, OR7E47P, AC009120.3, RP11-192I24.1, ANTXRL, CATSPERZ, MYL6B, RP11-402G3.3, ADAM6, ARMH4, NR2E3, PFN1P8, CCDC33, TARDBP, GS1-600G8.4, AAMDC, MRPL35P3, POM121L9P, SSUH2, NSFL1C, ZBTB45, CT62, AC007875.2,
CXorf51B, PRPF18, AC130709.1, VMA12, FAM236A, CSPG4P11, PARGP1, RP11-141C7.2, CCL27, DDX19B, RP11-77K12.5, RP11-795F19.5, RP4-533D7.3, RP11-343C2.7, NBPF5P, CTB-161M19.2, BMS1P4, INTS12, ZNF518A, FAM187A, RP3-370M22.8, CH17-270A2.2, PRC1, KIZ, MYH7,
CTD-2116N17.1, AC010980.2, BMS1P3, TUBA3C, SNAPC5, KCTD11, ERICH6, RP11-73B2.6, PTP4A1P6, RP5-937E21.8, MS4A15, SPTLC1P1, CWC15, TSGA10IP, RP11-505K9.4, NBPF1, RP11-382B18.5, LINC00680, ULK4P2, RP11-69A21.2, GLUD1P2, TEX21P, RP11-496H1.1, DEFB109D, SYNJ2BP-COX16,
MRPS31P5, TMEM139, RP11-81A22.5, SERGEF, RP1-37E16.12, MRPS2, RPL7P42, TPTE, ELOA, PDZK1P1, AP000304.12, CHST4, RP11-301M17.1, GAPDHS, CDC123, RP11-611O2.3, RP4-614O4.11, C16orf82, UCHL3, C20orf204, RP11-756A22.7, RP11-15B24.3, AC090958.5, ZNF232, RP11-84A14.6,
CERS6, SFTA3, KIF28P, RNY4P13, PCBP2P1, RP11-248C1.3, RP11-401E9.3, ULK4P3, CALCB, RP11-451G4.2, RP11-346J10.2, TRGV2, RP13-726E6.2, ACBD6, ERVK3-1, CTD-2666L21.1, MTLN, CST13P, ZNF337, EIF4ENIF1, PSPC1P1, PPP1R2, AC006116.20, EEF2KMT, CHFR
